# complement activation, lectin pathway

Organism: Rattus norvegicus
Source: Gene Ontology annotations
Aspect: biological process
Evidence codes: IBA biological aspect of ancestor; IDA direct assay; IEA electronic annotation; ISO sequence orthology; ISS sequence or structural similarity; TAS traceable author statement

Any process involved in the activation of any of the steps of the lectin pathway of the complement cascade which allows for the direct killing of microbes and the regulation of other immune processes.

Genes annotated directly (8):
- Cd69 (Cd69 molecule): involved in, TAS PMID:11034393; TAS PMID:15506986
- Colec10 (collectin subfamily member 10): involved in, IEA; ISO
- Fcna (ficolin A): involved in, ISS; IBA
- Fcnb (ficolin B): involved in, ISS; IBA; IEA; ISO
- Masp1 (MBL associated serine protease 1): involved in, ISS; IBA; ISO
- Masp2 (MBL associated serine protease 2): acts upstream of or within, ISO | involved in, ISS; IBA; ISO
- Mbl1 (mannose binding lectin 1): acts upstream of or within, ISO | involved in, IDA PMID:16272342; IEA
- Mbl2 (mannose binding lectin 2): acts upstream of or within, ISO | involved in, ISO

Genes annotated directly: involved in, ISO (4):
C2, Cfb, Colec11, Krt1

Genes annotated directly: involved in, ISS; ISO (4):
- C3 (complement C3)
- C4a (complement C4A (Rodgers blood group))
- C4b (complement C4B)
- C5 (complement C5)

Identifier: GO:0001867
Synonyms: complement cascade, lectin pathway
Parent terms: is a complement activation; is a innate immune response
